# release of sequestered calcium ion into cytosol

Organism: Dictyostelium discoideum
Source: Gene Ontology annotations
Aspect: biological process
Evidence codes: IBA biological aspect of ancestor; IMP mutant phenotype

The process in which calcium ions sequestered in the endoplasmic reticulum, Golgi apparatus or mitochondria are released into the cytosolic compartment.

Genes annotated directly (2):
- plc (phosphoinositide-specific phospholipase C): involved in, IBA
- iplA (Ca2+ channel): acts upstream of or within, IMP PMID:18359017

Identifier: GO:0051209
Synonyms: cytosolic release of sequestered calcium ion (Ca2+); cytosolic release of stored calcium ion (Ca2+); release of stored calcium ion (Ca2+) into cytosol
Parent terms: is a calcium ion transmembrane import into cytosol
